TGFBR1
Homo sapiens, Harmonizome dataset Pathway Commons Protein-Protein Interactions

transforming growth factor, beta receptor 1. The protein encoded by this gene forms a heteromeric complex with type II TGF-beta receptors when bound to TGF-beta, transducing the TGF-beta signal from the cell surface to the cytoplasm. The encoded protein is a serine/threonine protein kinase. Mutations in this gene have been associated with Loeys-Dietz aortic aneurysm syndrome (LDAS). Multiple transcript variants encoding different isoforms have been found for this gene. [provided by RefSeq, Aug 2008] (NCBI Entrez Gene Database, 7046)

Link: http://www.ncbi.nlm.nih.gov/gene/7046
Set type: interacting protein
Association: protein-protein associations from low-throughput or high-throughput protein-protein interaction data
Measurement: association by data aggregation

Genes (414):
AAK1, ABL1, ABL2, ACOX3, ACTB, ACTN4, ACVR1, ACVR1B, ACVR1C, ACVR2A, ACVR2B, ACVRL1, ADAM28, ADCK1, ADK, AFF4, AHRR, ALDOA, ALPK3, AMHR2, ANAPC5, ANAPC7, ANK1, ANP32A, ANXA2,
AP2A1, AP2B1, AP2M1, ARAF, ARHGAP15, ARHGAP31, ARHGEF6, ARL13B, ARL4D, ARL5A, ARL8B, ASH2L, ATAD3B, ATF2, ATG16L1, ATM, ATP5F1A, ATP5F1B, ATP5F1C, AURKA, AURKB, AXIN1, AZI2, BAMBI, BCR,
BIRC2, BIRC3, BMP2K, BMPR1A, BMPR1B, BMPR2, BRAF, BRD3, BRD4, BTBD2, BTK, C2CD5, CAD, CAMK2B, CAMK2D, CAMK2G, CAMKK2, CAV1, CCN4, CCNH, CD44, CDC20, CDC42, CDC42EP4, CDK1,
CDK12, CDK14, CDK17, CDK2, CDK4, CDK5, CDK6, CDK7, CDK9, CDKL1, CHN1, CHN2, CHUK, CLK1, CLU, COQ8A, CSK, CSNK1A1, CSNK1D, CSNK1E, CSNK1G3, CSNK2A1, CSNK2A2, CSNK2B, CTNNB1,
CUL5, DAB2, DAPK2, DCAF12, DCAF6, DCK, DCTPP1, DDR1, DLG5, DOK1, DOK2, DUSP10, DUSP13B, DUSP6, DYRK1A, EEF1A1, EFNA1, EIF2A, EIF2AK1, EIF2AK4, EIF3J, ELAVL1, ENC1, ENG, EP300,
EPHA2, EPHA7, EPHB1, EPHB2, EPHB4, FANCL, FBXL12, FBXO24, FBXO3, FBXO34, FBXO44, FBXW5, FER, FGFR1, FKBP1A, FKBP1B, FNTA, FRK, FRYL, FYN, G3BP1, GAK, GAPVD1, GDF11, GFPT1,
GIT2, GNA13, GNB2, GNB3, GRAMD1A, GSK3A, GSK3B, HCK, HIPK1, HMMR, HRAS, HRNR, HSP90AA1, HSP90AB1, HSPA4, IKBKB, ILKAP, INPPL1, IRF7, ITCH, ITGA5, ITK, JAK1, JAK2, KATNB1,
KCNK18, KIT, KLHL1, KLHL35, LIMK1, LIMK2, LIMS1, LRG1, LSM14A, LYN, MAP2K2, MAP2K3, MAP3K11, MAP3K2, MAP3K3, MAP3K4, MAP3K7, MAP3K7CL, MAP4K2, MAP4K5, MAPK1, MAPK10, MAPK14, MAPK3, MAPK6,
MAPK8, MAPK9, MARK2, MARK3, MARK4, MELK, MKNK2, MLLT1, MNAT1, MTOR, MYO3A, MYOC, NAA20, NAT8, NCK2, NEK11, NEK6, NEK8, NEK9, NKIRAS1, NLK, NOXO1, NQO2, NRAS, NRP1,
NTRK1, NUAK2, NUP37, OCLN, OSR1, OXSR1, PAK1, PAK4, PARD6A, PDE4A, PDHA1, PDPK1, PEG10, PIK3R1, PIK3R2, PIP4K2C, PKMYT1, PKN1, PKN3, PLEK, PLEKHB1, PLEKHJ1, PLK4, PML, POLR2J2,
PPP1CA, PPP1CB, PPP1CC, PPP1R15A, PPP1R16B, PPP2R2A, PPP2R2B, PPP3CC, PPP6C, PREB, PREX2, PRKAA1, PRKAB1, PRKAB2, PRKCA, PRKCB, PRKCD, PRKCQ, PRKD2, PRKDC, PRPF4, PTK2, PTK2B, PTK6, PTPN18,
RAB13, RAB25, RAB33B, RAB34, RAB38, RAB3B, RAB6B, RALGPS2, RAN, RANBP9, RAP2A, RASD2, RASL12, RGS19, RHEBL1, RHOA, RHOBTB1, RHOD, RHOG, RHOH, RHOJ, RHPN2, RIPK2, RNF111, RNF130,
RNF138, RNF146, RNF5, RPAP3, RPS27A, RPS6KA1, RPS6KA2, RPS6KA3, RPS6KB1, RRAS, RRH, RTKN, SACK1A, SAMD8, SAT2, SCRIB, SEC16A, SETD2, SHC1, SIK2, SIK3, SKAP2, SKI, SKIC8, SKIL,
SLK, SMAD1, SMAD2, SMAD3, SMAD4, SMAD5, SMAD6, SMAD7, SMAD9, SMURF1, SMURF2, SNTG1, SNX6, SOCS6, SPEG, SPTBN1, SQSTM1, SRC, SRRM2, SSB, STAT1, STK16, STK35, STRAP, STUB1,
STX8, STYXL1, SYK, TAB1, TAB2, TANK, TAOK1, TAOK3, TBK1, TBKBP1, TEC, TESK2, TGFB1, TGFB2, TGFB3, TGFBR2, TGFBRAP1, TMEM94, TMX1, TNFRSF14, TNIK, TNK1, TNK2, TNNT1, TOLLIP,
TP63, TPM1, TRAF4, TRAF6, TRAP1, TSC22D1, TSSK1B, TSSK4, TTC1, TTC27, TTN, TTPAL, TUBA1B, TYK2, UBA52, UBB, UBC, UBD, UBE2E3, UBE2Z, UBXN1, UHMK1, ULK3, USP11, USP15,
USP21, USP4, USP45, VEPH1, WDR13, WDR33, WEE1, WSB1, WWOX, WWP2, XIAP, YES1, YWHAZ, ZFYVE9
